Fibroblast growth factor receptor 4 (FGFR4)
Therapeutic Target Database, clinical trial target

Gene: FGFR4
Synonyms: TKF; JTK2; FGFR-4; CD334
Class: Kinase
EC number: EC 2.7.10.1
Function: Required for normal down-regulation of the expression of CYP7A1, the rate-limiting enzyme in bile acid synthesis, in response to FGF19. Phosphorylates PLCG1 and FRS2. Ligand binding leads to the activation of several signaling cascades. Activation of PLCG1 leads to the production of the cellular signaling molecules diacylglycerol and inositol 1,4,5-trisphosphate. Phosphorylation of FRS2 triggers recruitment of GRB2, GAB1, PIK3R1 and SOS1, and mediates activation of RAS, MAPK1/ERK2, MAPK3/ERK1 and the MAP kinase signaling pathway, as well as of the AKT1 signaling pathway. Promotes SRC-dependent phosphorylation of the matrix protease MMP14 and its lysosomal degradation. FGFR4 signaling is down-regulated by receptor internalization and degradation; MMP14 promotes internalization and degradation of FGFR4. Mutations that lead to constitutive kinase activation or impair normal FGFR4 inactivation lead to aberrant signaling. Tyrosine-protein kinase that acts as cell-surface receptor for fibroblast growth factors and plays a role in the regulation of cell proliferation, differentiation and migration, and in regulation of lipid metabolism, bile acid biosynthesis, glucose uptake, vitamin D metabolism and phosphate homeostasis.

Drugs by highest clinical status
Phase 1/2: INCB62079 (inhibitor)
Investigative: ABC-4; ACTB-1003 (inhibitor)
